GO term: RNA-3'-phosphate cyclase activity
Species: Gallus gallus
Database: Gene Ontology annotations
Description: Catalysis of the reaction: ATP + RNA 3'-terminal-phosphate = AMP + diphosphate + RNA terminal-2',3'-cyclic-phosphate.
Identifier: GO:0003963
Parent terms: is a cyclase activity; is a ligase activity, forming phosphoric ester bonds; is a catalytic activity, acting on RNA
Aspect: molecular function
Evidence codes: IEA electronic annotation

Genes annotated directly (1):
- RTCA (RNA 3'-terminal phosphate cyclase): enables, IEA
